Curated Gene Ontology annotations of one organism
Evidence codes: ISS sequence or structural similarity

mitochondrial inner membrane (cellular component, GO:0005743)
- MT-CYB (Cytochrome b): located in, ISS

Organism: Sorex gracillimus
